Organism: Homo sapiens
Source: Enrichr library Rare Diseases GeneRIF ARCHS4 Predictions
Set type: genes associated with a disease
Resource: https://www.ncbi.nlm.nih.gov/gene/about-generif

Genes (200):
NOMO1, SH3BP5L, DNAJB2, ATP6V0A1, NUCB1, ARHGEF11, ZER1, KDM5C, ZDHHC5, P4HB, TEF, CLPTM1, NDST1, NPTN, ATXN7L3, SLC27A4, FAM168B, TOLLIP, SORT1, SEC24C, RAB1B, CAMKK2, MFN2, GPR107, PRRC2A,
TMEM184B, LGI3, LYNX1, BAG6, C6orf89, ADD1, BSG, UBQLN1, BOK, CLUH, SBF1, PRPF8, CAMTA2, DNAJC6, CNOT12, PKD1, APP, ADORA1, CDC42BPB, CALM3, KCTD2, FLOT1, SPTBN1, OGDH, MGAT4B,
SPTBN2, CTNNA1, IGSF8, FLII, COPA, SREBF2, PTPN11, ANKRD52, CERS2, SPTAN1, SEPTIN4, AKT1, NCS1, RAB5C, DAB2IP, NACC2, CENPB, CMTR1, KIF1C, AKT1S1, ACAP3, DCTN1, ATP1A1, MINK1, NOP9,
AP2M1, PKM, HUWE1, CEP170B, ATP1A3, ARHGAP35, SDF4, PLEKHM2, NOMO2, RAD23B, SCYL1, DBNDD2, TAOK2, PLP1, COPG1, SPRYD3, GIT1, YWHAG, SUPT5H, ATP2A2, SUPT6H, MTSS2, ILRUN, SLC25A23, SLC39A7,
SLC4A2, BCL2L2, GNB2, GTF3C1, PTPA, PRNP, DNAJC5, NACC1, KLC2, PNPLA6, RAB35, ZC3H7B, PLXNB2, LAMP1, GNB1, TPPP, UBA1, CSRP1, DLG4, ADIPOR2, TOM1L2, HCN2, GNL1, CDK16, AP3D1,
RAP1GAP, INTS1, MAPRE3, MAP4, USP5, ABCA2, TBC1D9B, SQSTM1, PLEKHB1, CLTC, MTURN, AGPAT3, ACTN4, SEC16A, SIRPA, UPF1, INF2, RUSC2, ISY1-RAB43, MBP, IGF2R, PRKACA, TFE3, MYO1C, CDK18,
MYH9, GAS7, TMEM63B, EEF1A2, BLTP2, DYNC1H1, RAB5B, RALGDS, MPRIP, NFE2L1, PPP3R1, CAPNS1, PACSIN2, TRIP12, HDLBP, PPP2R5B, GLUD1, GBF1, COBL, AGAP3, EIF4G1, GDI1, TLN1, GRINA, SEC61A1,
USP19, WBP2, MAP1A, LRRC59, SMG5, CTIF, PLXNB3, ANAPC2, ARF3, PIP5K1C, CD99L2, PICALM, ABR, ACO2, FAM168A, PI4KA, CLSTN3, PTPN23, FAIM2, ITPK1, ATRN, SCAF1, NCDN, AP2B1, GANAB

Set: Hereditary type 1 neuropathy
